TCF12 ECC1 HG19
Homo sapiens, ChEA3, ENCODE ChIP-seq library

Content: genes bound by the factor in one ENCODE ChIP-seq experiment

Putative targets (1198):
MED18, MFSD6L, GPR148, RUVBL1, ATF7IP, CDKN3, STOML1, SRSF11, NHLRC2, CDK12, NPLOC4, ILK, TRAPPC4, CLEC16A, ANO8, MARS1, APC, CLNS1A, MCRS1, TXNDC12, DXO, TPT1, MED10, PSMC5, KLHL18,
PSMC1, AQR, ATP5F1E, LTV1, FIBP, RPL11, IL12A, UBL7, RHOBTB3, FAU, PTRH1, AAGAB, ZC3H6, ZNF846, AFG3L1P, PCK2, CENPU, B4GALT1, CWC15, ZSCAN30, DCLRE1B, SCAND2P, PPWD1, CCDC150, LARS2,
CCT3, CDK2, AHI1, ADH5, PRECSIT, ARFGAP3, CANT1, PYROXD2, TRIAP1, PLPBP, DDX10, POLR3F, SLC16A5, NUFIP1, PSMA3-AS1, SCNM1, TM9SF1, ZNF3, SAFB2, CDCA7L, NDUFV1, TOMM22, NDUFAF1, RNASEH2A, IFI30,
GDF15, GNS, PPFIBP1, SLC60A2, INTS10, ADAT2, KDM1A, PLPP6, ZNF148, BCL2L13, APPL2, FANCD2, CIAO1, PEX12, NANP, IP6K2, DLX5, KAT8, ZNF37A, TOMM20, LYAR, VPS11, GPS2, TIMM17A, SLX9,
PPCDC, FLAD1, ADAMTS1, NDUFB5, NUP205, APBB3, POFUT3, RPL27, MRPL39, CMKLR1, RPS9, ALKBH3, RPS26, ZNF224, DNAH14, RPL37, PIGL, NDUFB9, BABAM1, PRKAB2, HOXD11, CCT6A, RHOT2, TRMT61B, TMEM184C,
MED11, ACP2, DVL2, NAPA, RLF, ZNF451, RAB25, GLT8D1, RABGGTA, MNAT1, GPN3, SPNS1, NOSIP, CDC73, TSC1, MRPL44, MED23, IDI1, IFT122, PNPO, OAZ1, PDCL3, TEX10, BDNF-AS, VTRNA1-2,
HDAC1, NPHP4, MRFAP1L1, GFM2, HBS1L, RPAP2, API5, SELENOW, PTDSS2, MANBAL, HAUS8, MRPS14, MBD2, ASH2L, DHODH, DCAKD, ZCCHC4, FASTKD4, ITGB1BP1, TBCCD1, TMEM106B, ZNF562, ZFAND1, TAB1, BTF3,
SLC38A12, MRPL30, SLC1A5, GTPBP10, RGS9, RRN3, TRIP4, FOXRED2, SAE1, KAT2B, DCP1A, YKT6, VAMP4, ANAPC1, SETDB1, EEF1AKMT2, TLE3, NFXL1, CNIH4, SMUG1, RAD9B, RPS13, ATP6V1C1, SNX13, TAMM41,
NOP10, CCDC8, POLDIP2, STX16, ULK4, DPP9, ZNF350, CLDN12, CCDC159, ACAD10, FDFT1, GPR180, DPY19L4, BYSL, ZNF799, UBE2G2, KRR1, CEBPZ, NUP98, ACAD8, ENY2, RNF207, ZNF251, DDB1, MAP1LC3B,
USP30, H3C4, SRRM1, EPN3, PDLIM5, GOLGA1, SACM1L, RUNDC1, NUSAP1, LIPT2, MTF2, SMG9, NKAPP1, AKAP9, KYAT1, SNRPA1, CILP, MED31, CCDC82, SLC71A1, ZNF778, SULT2B1, SGO2, RPUSD3, NCBP1,
COQ9, RPS16, RPS20, RPS6KB2, CWC25, SKA1, RPA2, HNRNPA1L2, ARHGAP24, RPS6KB1, PTCD1, MCM2, SF3B5, SUGT1P3, COX18, TEF, ZNF235, KLHL20, TEP1, HMG20A, ESS2, SEC14L1, PSMD4, THAP11, RPS3,
RPS10, INO80, ZFYVE26, PCCA, CDC37, TACO1, NOL8, MRPS33, LNPK, STX16-NPEPL1, SNHG6, MRPS23, E4F1, PLXNB1, GBA1, SEC22B, TAF8, DSTYK, FGFR1OP2, TSG101, MBTPS2, XRN2, PEMT, ABHD13, EPN1,
PIBF1, RPS10-NUDT3, RAD23B, AP1B1, GCC2, MRPL37, CIAO2A, ATAD5, RPL32, TXNDC17, THOC2, SAMD8, LAMC2, NME1, MRPS27, GPCPD1, TRMT1L, KBTBD6, LAD1, SLC30A6, TLN1, FBXW9, TATDN1, ZNF26, SAP30BP,
STARD4, KIF22, ACOT13, KIAA0319L, S100A16, TRIP6, POLR1H, APRT, NOL11, TAF12, RNASEH1-DT, SETDB2, KDM2A, NSL1, STAT1, EDEM3, RBM4, GPKOW, AADAT, PMM2, WDPCP, POLR3A, FAHD1, SLC5A1, COX16,
WDFY1, IARS1, OTUD7B, KIAA0753, CIRSR, HSPE1, VPS25, TMEM68, SLC25A16, IBTK, COPS9, ZSCAN21, IFT70A, DUS4L, ZFYVE1, PRSS22, ATP5MK, SLC35A3, NUF2, POLR2K, CCDC33, COX7A2, AHI1-DT, POLR2C, HNRNPAB,
RRP15, LLPH, NR2E3, MLH1, RBM8A, SMC4, TIPIN, CDK11A, MIR4707, MRPL2, TSLIG3A, GOLPH3, KDM4A, DEF8, FAM114A2, ZBED11, CHERP, EIF1B-AS1, SCO1, NAA25, NEURL2, TKFC, CSNK1G1, DCTN2, ZSCAN20,
BUD23, ZMYM1, ZNF221, ZBED3, ZNF197, CDK5RAP1, UHRF2, DNAJC16, RFC3, TIMM10B, CHD8, MAD2L1, EXOSC4, VPS4B, CHMP2A, SAR1A, INO80B-WBP1, TFAM, HAX1, PAFAH1B2, B3GALT4, YIPF3, RPUSD4, ANKS1A, MRPL33,
GNPTG, STRAP, GPATCH4, MRPS31, MCOLN1, E2F4, LRRK2, SMIM26, TSC22D4, LAMTOR1, SASS6, KIAA0586, SS18, TGDS, MRPL17, RBM34, CDH1, RPL13, PEX14, MMS22L, SCN9A, PSMC3, ELP4, SLC3A2, MRPS12,
AP1G1, NOD1, ATP5MF-PTCD1, BECN1, CHCHD5, PFDN5, PPP2CB, NUCLEOLIN, WASL, LRRFIP2, LRRC47, ZKSCAN1, BRAT1, NUP85, ZNF180, ZBTB49, NR3C2, INTS9, ATP6V0D1, DR1, ORC5, SGO1, FBXW2, RABAC1, MIR1181,
G0S2, RBM18, DMAC2, EMC9, CALR3, ATP6V0E1, SAMM50, RPS6KC1, FREM2, PGGT1B, NEK4, TPRKB, ZWINT, ZC3HC1, SPRYD3, NABP2, SAXO6, CPAP, RAB29, ANKS3, TMEM167B, NTAQ1, UBXN1, HMGXB3, SENP7,
RPS19, TMA7, ATAD1, SNHG11, CEP85, PER1, TRIM6, CEP152, ATG16L2, SPESP1, MED28, TAF1C, CEP76, MRPL24, ETFA, WDR24, ASAH2B, TRAIP, APOBEC3B, PARL, MIMS1, TTC23L, DPM3, EXOSC6, UTP25,
BBS1, CEP192, MED4, POLR2D, RPS15, KLHDC7A, EDN2, NOP56, TYW3, TAF2, TPM1, HUS1, UTP23, ZNF740, TNKS, TTPAL, RARS1, IFT56, PHLDA1, SLU7, UBL3, MIR4449, EFL1, DSP, STOML2,
ASF1A, PSME3, SCARNA2, TMEM208, THSD1P1, KLHDC4, ACOX1, RPS8, XRCC5, TMEM102, CENPO, DGCR6, TIMMDC1, CCT4, PES1, STX18, BBS4, GLOD4, KIF9, IRF3, FDPS, GGCT, UBALD1, EXOSC3, FBXO46,
TOR1A, PHKB, MKRN2, TMEM135, POLE, COPB2, DENR, SPPL2A, TMEM129, RNU12, NOL9, MINDY2, ZMAT2, RANBP2, NDUFA12, TIMM44, ANP32A, SLC38A7, INO80B, PGAP3, DCP1B, BRF2, CCDC137, NDUFS6, UQCRQ,
FAM110A, HSPE1-MOB4, BIN3, KIF15, MFAP3, TMEM79, ZNF271P, ANAPC13, COA7, FANCI, BBS10, TMEM170A, DNTTIP2, DCUN1D5, RPL31, TTK, RPLP0, CBLL1, F2RL1, ST7L, SLC17A5, YIPF2, MRPL20, MANBA, BAG4,
THAP5, HAGH, TANGO6, CAPS, TMED9, VWA3B, PLOD1, SMARCD2, ACTBL2, DET1, ZNF780B, THOC1, HCFC2, RPL8, JRK, SMC3, C1D, TUBA1C, RASL10B, CDKL3, GBF1, SIRT6, USPL1, FLVCR1-DT, CAGE1,
BLNK, FBXO4, GATB, ALKBH4, ACADSB, RABGGTB, SLC34A2, ZNF268, UBA2, TRNAU1AP, FSIP1, SKP2, FARSB, TMEM198, ZNF628, PLEKHA1, DYNC2I2, TADA3, TMEM59, NOLC1, L3MBTL2, PIH1D1, PRMT5, RNF121, CPSF2,
GTF2H1, FGF9, RBSN, ICE2, NEMP1, CCDC134, INTS12, ZNF789, ZNF324, CWC22, IGFN1, ITGAV, CFD, PRDX4, YTHDC1, GOSR2, HELQ, NME1-NME2, PTPN23, MIS18BP1, GPALPP1, CYB561D2, LACTB2, CSKMT, MANSC1,
TRMT10C, PAX8, DNAJA1, DMAP1, RRP8, LINC00265, COL12A1, TXNL1, RPL38, DNAJC11, SPEF2, CDKN2AIP, HDHD2, CERS5, PRPF38A, PEX26, UBE2J2, TM2D2, RHOB, CCDC57, BMS1P4, BUB1, ERBB3, UBR1, NDUFV3,
TESK2, EXOSC1, CDK5RAP3, METTL5, TUBGCP5, INTS5, PDHB, DRG1, SNAPC5, MAGOHB, TMED10, EEF1A1, PIP4K2C, GINS1, GOSR1, ALDH1B1, METTL6, STMN3, RPL39, LARP1, THAP7-AS1, KCTD8, SLC4A2, ANKRD13C, LINC00511,
TTC14, CENPK, TMED2, REPS1, RMND1, WDR55, COMMD2, REXO2, MARCHF8, ABT1, SLC33A2, SEMA6A, ZC3H3, MED15, TANC1, NEU3, NDUFA1, SNX14, RPL26L1, THAP10, LIX1L, GATC, SOCS4, GSTZ1, SETD4,
CRBN, PPCS, SREK1IP1, ATP5PD, FOSL1, EMP1, KPNA5, UQCRC1, SLC25A19, PCSK5, YTHDF3, RIPK4, TMT1A, CCDC28A, CBR1, MIR4279, ACAD9, RAB7A, SLC7A6OS, NDUFA9, PUM3, PPM1K, SDCBP, IPO13, TMEM147,
DDX47, NAIF1, VTI1A, DHDDS, USP15, COASY, WDFY2, VWA8, POMT2, MRPL3, GEMIN7, PGBD2, RAB10, COX8A, DBF4B, MFAP1, TRMT1, DYNC2I1, ANTXR1, MRPL38, VTRNA1-1, CARS1, MRPL11, PSMB7, NECAP1,
LCN8, CLK2, EEF1G, EPM2AIP1, PRMT9, IDH3B, THOC5, CENPA, LIAS, MIR3175, COA3, ZNF205, UCK1, BCKDK, NOB1, PSMB6, SIRT2, SEC11C, TSEN15, DNAJC17, B4GALT4, GTF2A2, PSMD6, FRG1, RANBP10,
BCAR1, XRRA1, ZNF326, ERBB2, VPS37B, DNAJA3, TAF1B, HIF1AN, NAMPT, ZBED8L, TIMM8B, ACOX3, ZNF572, GATAD1, ELOVL6, USP8, GCAT, HSBP1, SNHG9, ZNF500, GTPBP4, ASL, CAPZA1, CCT6B, KCTD5,
TERF2, EXOC7, DDX19A, ACBD7, EPHA7, PHAX, ESCO1, ZNF594, RSRC2, TMEM97, RPL22, EIF2B1, MRPL32, GLIS3-AS1, MCM3, COA4, KIF11, GOPC, LRRC40, SNRPB2, MRM3, SNHG8, UNC45A, CCNYL1, IRF6,
RPL34, ATP5IF1, TRIM68, RFT1, CS, ANKRD50, SELENOK, BRAP, BSDC1, SLC16A13, OGT, VCPKMT, TIPARP, KLF5, KCTD21, ALKBH1, SNRNP200, GRPEL2, ATOX1, UGGT1, SLC35E3, MYL9, RGL2, NOP58, SNRPF,
MIR4754, EEF1B2, PLEKHM3, HEBP2, IMPA1, ZNF17, TMEM161B, EARS2, DPH3, TREX1, CSNK2A1, EXO5, SRF, UBE2Z, UGDH, CHMP4B, SLC12A5, ELOC, EFCAB7, ZNF425, TXNDC11, ALG10B, MTX3, ORC1, RECQL,
DSCC1, H2AC17, PRR13, PSMD3, COX6A1, ALG8, HNRNPU, EIF3D, MAP3K7, SEMA3B, TROAP, INTS13, DDX18, SLC39A11, CSTF3, TTC4, MGAT2, ERLIN1, SMC1B, LYPLA2, ZNF589, CRLS1, STXBP2, NDUFA13, ATL3,
PGS1, CBX8, HLTF, NECAP2, OST4, DNTTIP1, UBE2C, THUMPD3, CASC2, ATR, RB1, AKAP10, ATP5MF, KIAA1143, WDTC1, RPL30, SFI1, AFF4, NAGPA, UGGT2, P2RY1, SCRN3, MTRF1, G6PC3, SENP2,
NIP7, RPRD1A, METTL3, RAF1, SNX19, LCMT1, NOX5, ASB6, DCAF16, VGF, CCDC102B, CSTF1, CDC26, THADA, COA5, IWS1, ZBTB6, TMEM41B, ZNF202, ADAM22, SNAPIN, ALDOA, RAB3GAP2, RNASEH1, ATG14,
TBC1D22A, BLCAP, SNIP1, SWT1, CKAP2L, CYB5R5, EIF3G, KBTBD7, MMACHC, MFN2, EIF4E2, PROM2, AGPS, SDHC, SNRPD1, RFC2, APBA3, PIPOX, HPS1, KIAA0825, MAGOH, SLIRP, SNHG20, SRP19, FYCO1,
INPP5B, TUFM, RBM25, CCNK, CDKL2, ATG16L1, SYNRG, HERC5, SAAL1, UNC50, ATF2, ZNF408, ADGRF1, CP, HNRNPUL1, ARHGAP18, ANAPC10, PALB2, CDC42, C2CD5, CCDC191, NSUN5, AGGF1, STX10, PIGM,
OGG1, ZNF586, DIAPH1, CDC123, LIN7C, SCAP, GGCX, CES2, FBXO24, TRPC4AP, DNAJB9, PRR14L, RPL18A, SRRT, PCID2, RSL1D1, DGCR6L, CASZ1, SCAF1, PCSK9, SFT2D1, STX18-AS1, ZNF331, SVOP, IFNAR1,
MTERF1, SNAPC3, ALCAM, EIF1B, FRS2, DCTN5, UBA52, RPS29, SCD5, OSBPL8, MNS1, ASCC3, BCLAF1, EXOC4, LYSMD1, AATF, CD46, MRPL12, RCHY1, TMEM63C, TATDN3, EAF1, DEF6, PSMG1, ITCH,
ZNF227, VPS72, EOMES, DEPDC7, CUEDC1, KIAA1586, GSTCD, VPS50, TESMIN, FRA10AC1, RPL12, PRPF6, WDR31, PUF60, TSR2, WFDC3, GCK, ZNF770, PLEKHG4, HSCB, NARS1, SYCE2, RPS27, ARMC1, WASHC5,
TTC33, SUPT3H, HSPA9, ZNF304, TXNDC16, TAF11, TEFM, U2SURP, CHMP4C, MCM8, LNP1, H2AC7, RSL24D1, RPIA, FARSA, COX5B, TMEM39A, CHCHD1, COPS4, KLHL12, INKA2, ZNF212, TRIP11, MIEF1, XRCC2,
ZNF35, VIRMA, FBXO31, SLC29A1, EIF3M, EMC2, CHD9, MTFR2, MED1, GNAI3, SEPTIN10, OTUD6B, UBA1, TRIM44, GNPAT, NUP214, SKIC8, EIPR1, THAP6, USP4, ARL3, MORN1, PRMT7
